Organism: Homo sapiens
Source: MSigDB 2026.2.Hs, GO biological process

Members (15):
- SLC19A1 (solute carrier family 19 member 1)
- MTHFD1 (methylenetetrahydrofolate dehydrogenase, cyclohydrolase and formyltetrahydrofolate synthetase 1)
- SLC46A1 (solute carrier family 46 member 1)
- FOLR2 (folate receptor beta)
- DHFR (dihydrofolate reductase)
- ALDH1L2 (aldehyde dehydrogenase 1 family member L2)
- DHFR2 (dihydrofolate reductase 2)
- MTRR (5-methyltetrahydrofolate-homocysteine methyltransferase reductase)
- SHMT1 (serine hydroxymethyltransferase 1)
- FPGS (folylpolyglutamate synthase)
- SLC25A32 (solute carrier family 25 member 32)
- MTHFS (methenyltetrahydrofolate synthetase)
- DHFRP1 (dihydrofolate reductase pseudogene 1)
- MTHFD2 (methylenetetrahydrofolate dehydrogenase (NADP+ dependent) 2, methenyltetrahydrofolate cyclohydrolase)
- MTHFD2L (methylenetetrahydrofolate dehydrogenase (NADP+ dependent) 2 like)

Set: GOBP_FOLIC_ACID_METABOLIC_PROCESS
folic acid metabolic process
Exact source: GO:0046655
